Organism: Rattus norvegicus
Source: Gene Ontology annotations
Aspect: molecular function
Evidence codes: IBA biological aspect of ancestor; IDA direct assay; IEA electronic annotation; ISO sequence orthology

Genes annotated directly (1):
- Ggcx: enables, IDA PMID:12754193; IEA; IBA; ISO

GO term: gamma-glutamyl carboxylase activity
Catalysis of the reaction: peptidyl-glutamate + reduced vitamin K + CO2 + O2 = peptidyl-gamma-carboxyglutamate + vitamin K epoxide.
Identifier: GO:0008488
Parent terms: is a carboxy-lyase activity
